Organism: Homo sapiens
Source: miEAA, GO Annotations indirect mature

microRNAs (34):
hsa-let-7f-5p, hsa-miR-8485, hsa-miR-202-3p, hsa-miR-431-5p, hsa-miR-7-5p, hsa-let-7b-5p, hsa-miR-7162-3p, hsa-miR-335-5p, hsa-miR-4678, hsa-let-7c-5p, hsa-let-7i-5p, hsa-miR-8064, hsa-let-7g-5p, hsa-miR-206, hsa-miR-98-5p, hsa-miR-3153, hsa-miR-4500, hsa-miR-711, hsa-miR-6783-5p, hsa-miR-4524b-3p, hsa-miR-34a-5p, hsa-let-7a-5p, hsa-miR-4458, hsa-miR-5683, hsa-miR-9500,
hsa-miR-26b-5p, hsa-miR-6739-5p, hsa-miR-4699-3p, hsa-let-7e-5p, hsa-miR-6507-5p, hsa-miR-6733-5p, hsa-miR-6077, hsa-miR-4639-5p, hsa-let-7d-5p

microRNA set: clathrin-sculpted monoamine transport vesicle membrane (GO:0070083)
